Organism: Homo sapiens
Source: Enrichr library Rare Diseases GeneRIF ARCHS4 Predictions
Set type: genes associated with a disease
Resource: https://www.ncbi.nlm.nih.gov/gene/about-generif

Genes (200):
C3, PLG, VNN1, SLC28A1, CYP2J2, GASK1B, CYP2A6, H6PD, RGS18, CAVIN2, PROC, PAH, CABP5, RALGAPA2, SULT2A1, ABCG8, INHA, IHH, ADH6, NHERF2, ORM2, ACSM5, C4A, RAB27B, ADCY6,
GATA4, TBC1D9B, DDX11L1, NAT8B, CRAT, PROS1, AKAP19, TNS2, SCGB1C1, SPDEF, SERPINF2, SPON2, ADH1B, PF4V1, CYP2C18, ABLIM3, TSKU, UGT1A4, AGT, HAO1, SEC16B, PLGLB2, C2, HRG, RP11-1180F24.1,
SLC40A1, SERPINF1, SERPINA5, RNF103, POR, CFI, AOX1, ADI1, DHH, ST3GAL4, NUMA1, TUBB1, RHOB, NR1H4, MAOB, FOXL2, BAAT, ERBB3, LRP5, AKR1C2, ANGPTL3, ABCC2, TBX3, AADAC, TAB3,
APOC4-APOC2, FAXDC2, ACAA1, ALDH4A1, INHBB, C5, UGT2B7, ABHD2, AKR1C4, MIMS2, RP11-903H12.5, C1orf115, COBLL1, C6, ACOX2, ENTPD5, GSTA6P, RUFY1, PCSK6, FGL1, MST1L, BHMT2, STAR, CHPT1, MST1P2,
DDX11L2, ANO6, SCARB1, F2, KIF28P, OBSL1, SMIM5, MAT1A, KLK2, ACSM2B, FMO5, ERGIC1, ENKUR, ACSM2A, SNTB1, GLYATL1, ALB, TMT1A, GJB1, GREB1, MFAP3L, ECHDC2, SERPIND1, ITIH3, SLC22A1,
PPBPP2, TCEA3, CYP17A1, C4B, TMEM140, SPATA20, ORM1, VWA8, REEP6, BCAM, HPD, TF, TREML1, LY6G6F, AMBP, FTCD, AFF1, NCBP2L, SERPINA4, HDLBP, F11, SAA4, ITIH2, ASGR2, PEG3,
APOH, ALDH3A2, CETP, AZGP1, SCGB1C2, KNG1, EPHX1, CERS2, PLXNB2, TM7SF2, ARHGEF12, DDX11L9, FOXA1, DAG1, F5, C2orf72, CYP2C9, CYP11A1, CYP8B1, ANG, CLMN, HPR, CLEC1B, RTEL1-TNFRSF6B, UGT2B4,
ACRBP, GATM, MTARC2, UGT2B15, HGD, CFB, SLC26A1, SLC38A3, ARHGAP6, CES1, UGT2B10, HPN, SPX, SLCO1B1, MST1, GSTA1, H2AC6, PRKAR2B, TDRD1, SLC2A2, CPB2, ACSS3, RP11-578F21.9, EPN3, SLC47A1

Gene list: Androgen insensitivity syndrome
